domainbinding
Homo sapiens, Harmonizome dataset GeneRIF Biological Term Annotations

Set type: biological term
Association: gene-biological term associations from literature-supported statements describing functions of genes
Measurement: association by literature curation

Genes (13):
RAPGEF1 TLR4 COPS5 TRAF6 GRB7 FANK1 PDK2 TP53BP1 GSN BTK RHOU NCK1 CUL4B
